pantetheine-phosphate adenylyltransferase activity
Pseudomonas aeruginosa PAO1, Gene Ontology annotations

Catalysis of the reaction: ATP + pantetheine 4'-phosphate = 3'-dephospho-CoA + diphosphate.

Identifier: GO:0004595
Synonyms: ATP:pantetheine-phosphate adenylyltransferase activity; phosphopantetheine adenylyltransferase activity
Parent terms: is a adenylyltransferase activity
Aspect: molecular function
Evidence codes: IBA biological aspect of ancestor; IEA electronic annotation

Genes annotated directly (1):
- coaD (phosphopantetheine adenylyltransferase): enables, IEA; IBA
